Organism: Xenopus tropicalis
Source: Gene Ontology annotations
Aspect: biological process
Evidence codes: IEA electronic annotation

Genes annotated directly (1):
- jak2 (Janus kinase 2 (a protein tyrosine kinase)): acts upstream of or within, IEA

Further genes annotated to more specific terms (32):
- ambra1 (autophagy/beclin-1 regulator 1)
- bcl6 (BCL6, transcription repressor)
- cd80 (CD80 molecule)
- cd86 (T-lymphocyte activation antigen CD86)
- cyrib (CYFIP related Rac1 interactor B)
- dock8 (dedicator of cytokinesis 8)
- gpr183.2 (G protein-coupled receptor 183, gene 2)
- hhla2 (HHLA2 member of B7 family)
- hmces (5-hydroxymethylcytosine binding, ES cell specific)
- hspd1 (heat shock protein family D (Hsp60) member 1)
- hsph1 (heat shock protein family H (Hsp110) member 1)
- icos (inducible T-cell costimulator)
- igf2 (insulin like growth factor 2)
- igf3 (insulin-like growth factor 3)
- inpp5d (inositol polyphosphate-5-phosphatase D)
- kars1 (lysyl-tRNA synthetase 1)
- klhl25 (kelch like family member 25)
- LOC100489320
- LOC100496873 (uncharacterized LOC100496873)
- LOC101731191
- LOC105948244
- LOC108645255 (tyrosine-protein phosphatase non-receptor type substrate 1)
- mhc2-daa (major histocompatibility complex, class II, DA alpha)
- mhc2-dab (major histocompatibility complex, class II, DA beta)
- mhc2-dcb (major histocompatibility complex, class II, DC beta)
- mhc2-dma (major histocompatibility complex, class II, DM alpha)
- pdcd1lg2 (programmed cell death 1 ligand 2)
- ppp2r3c (protein phosphatase 2 regulatory subunit B', gamma)
- sash3 (SAM and SH3 domain containing 3)
- svep1 (sushi, von Willebrand factor type A, EGF and pentraxin domain containing 1)
- tnfsf13 (TNF superfamily member 13)
- tp53bp1 (tumor protein p53 binding protein 1)

GO term: positive regulation of cell activation
Any process that activates or increases the frequency, rate or extent of activation.
Identifier: GO:0050867
Synonyms: up regulation of cell activation; up-regulation of cell activation; upregulation of cell activation
Parent terms: is a positive regulation of cellular process; is a regulation of cell activation; is a positive regulation of multicellular organismal process
Regulates: positively regulates cell activation
Child terms with annotated genes: positive regulation of leukocyte activation (31); positive regulation of platelet activation (1)
